Structure: gut endoderm
Species: Mus musculus
Database: Alliance of Genome Resources curated wild-type expression
Identifier: EMAPA:32930
Parent terms: is a alimentary system endoderm; part of gut
Child terms with annotated genes: foregut diverticulum endoderm (74); hindgut diverticulum endoderm (39); midgut endoderm (13); foregut-midgut junction endoderm (15); thyroid primordium endoderm (4)
Aspect: anatomical structure

Genes expressed here (68):
- Tjp1 (tight junction protein 1): (TS12, immunohistochemistry) PMID:16364283
- Trh (thyrotropin releasing hormone): (TS12, RNA in situ) PMID:17849455
- Shh (sonic hedgehog signaling molecule): (TS15, RNA in situ) PMID:11118884; (TS13, RNA in situ) PMID:7916661; 2 more
- Zmiz1 (zinc finger, MIZ-type containing 1): (TS13, RNA in situ) PMID:21362171
- Twsg1 (twisted gastrulation BMP signaling modulator 1): (TS12, RNA in situ) PMID:15843411; (TS12, knock-in reporter) PMID:15843411
- Zmiz2 (zinc finger, MIZ-type containing 2): (TS13, RNA in situ) PMID:18053775
- Vegfa (vascular endothelial growth factor A): (TS13, knock-in reporter) PMID:10433823; (TS13, RNA in situ) PMID:7647376
- Akr1c19 (aldo-keto reductase family 1, member C19): (TS13, RNA in situ) PMID:21362171
- Alb (albumin): (TS13, RT-PCR) PMID:11222142; (TS13, RT-PCR) PMID:8682297
- Snrk (SNF related kinase): (TS12, RNA in situ) PMID:12234663
- Sox4 (SRY (sex determining region Y)-box 4): (TS13, RNA in situ) PMID:21362171
- Hspa5 (heat shock protein family A (Hsp70) member 5): (TS15, immunohistochemistry) PMID:10926097
- Sox17 (SRY (sex determining region Y)-box 17): (TS13, knock-in reporter) PMID:31189761; (TS13, immunohistochemistry) PMID:23824574
- Pdx1 (pancreatic and duodenal homeobox 1): (TS13, immunohistochemistry) PMID:12781686; (TS13, RT-PCR) PMID:11222142
- Tle3 (transducin-like enhancer of split 3): (TS12, RNA in situ) PMID:8989517
- Tcf7l2 (transcription factor 7 like 2, T cell specific, HMG box): (TS13, RNA in situ) PMID:21362171
- Nptx2 (neuronal pentraxin 2): (TS13, RNA in situ) PMID:21362171
- Hhex (hematopoietically expressed homeobox): (TS13, RNA in situ) PMID:9389666
- Zeb1 (zinc finger E-box binding homeobox 1): (TS13, knock-in reporter) PMID:16598713
- Tmem184a (transmembrane protein 184a): (TS13, RNA in situ) PMID:21362171
- Bmp7 (bone morphogenetic protein 7): (TS12, RNA in situ) PMID:15843411
- Foxp4 (forkhead box P4): (TS13, RNA in situ) PMID:21362171
- Akr1a1 (aldo-keto reductase family 1, member A1): (TS13, RNA in situ) PMID:10842086
- Rhou (ras homolog family member U): (TS15, RNA in situ) PMID:21903671
- Flrt3 (fibronectin leucine rich transmembrane protein 3): (TS15, knock-in reporter) PMID:18448090
- Fgfr1 (fibroblast growth factor receptor 1): (TS12, RNA in situ) PMID:25302779
- Chi3l1 (chitinase 3 like 1): (TS13, RNA in situ) PMID:21362171
- Pbxip1 (pre B cell leukemia transcription factor interacting protein 1): (TS13, RNA in situ) PMID:21362171
- Gtf2ird1 (general transcription factor II I repeat domain-containing 1): (TS13, knock-in reporter) PMID:17239664
- Mcc (mutated in colorectal cancers): (TS13, knock-in reporter) PMID:22016184
- Id2 (inhibitor of DNA binding 2): (TS17, RNA in situ) PMID:8922523
- Onecut1 (one cut domain, family member 1): (TS13, immunohistochemistry) PMID:12781686; (TS13, immunohistochemistry) PMID:19097184
- Msx2 (msh homeobox 2): (TS12, RNA in situ) PMID:27435625
- Rdh5 (retinol dehydrogenase 5): (TS16, RNA in situ) PMID:9539749
- Fhl2 (four and a half LIM domains 2): (TS13, RNA in situ) PMID:21362171
- Fgfr4 (fibroblast growth factor receptor 4): (TS12, RNA in situ) PMID:25302779; (TS13, RNA in situ) PMID:1723680
- Fgf4 (fibroblast growth factor 4): (TS12, RNA in situ) PMID:1618140
- Hipk2 (homeodomain interacting protein kinase 2): (TS13, RNA in situ) PMID:21362171
- Fgf8 (fibroblast growth factor 8): (TS12, RNA in situ) PMID:25302779
- Apela (apelin receptor early endogenous ligand): (TS12, RNA in situ) PMID:40920635
- Sox2 (SRY (sex determining region Y)-box 2): (TS12, RNA in situ) PMID:10446282; (TS12, immunohistochemistry) PMID:19097184; 3 more
- Sox3 (SRY (sex determining region Y)-box 3): (TS17, RNA in situ) PMID:16167084
- Foxa2 (forkhead box A2): (TS17, RNA in situ) PMID:27453501; (TS14, immunohistochemistry) PMID:28501476; 4 more
- Fgfr2 (fibroblast growth factor receptor 2): (TS12, RNA in situ) PMID:25302779
- Fam184b (family with sequence similarity 184, member B): (TS13, RNA in situ) PMID:21362171
- Msx1 (msh homeobox 1): (TS12, RNA in situ) PMID:27435625
- Ovol2 (ovo like zinc finger 2): (TS14, RNA in situ) PMID:16423343
- Cldn4 (claudin 4): (TS13, RNA in situ) PMID:18973680
- Mnx1 (motor neuron and pancreas homeobox 1): (TS12, immunohistochemistry) PMID:19097184; (TS13, immunohistochemistry) PMID:19097184
- Irf6 (interferon regulatory factor 6): (TS13, RNA in situ) PMID:21362171
- Hnf4a (hepatic nuclear factor 4, alpha): (TS13, immunohistochemistry) PMID:28501476
- Cpm (carboxypeptidase M): (TS13, RNA in situ) PMID:21362171
- Ptpn12 (protein tyrosine phosphatase, non-receptor type 12): (TS14, RNA in situ) PMID:17070019
- Cdx2 (caudal type homeobox 2): (TS13, immunohistochemistry) PMID:19097184; (TS15, immunohistochemistry) PMID:11040183; 1 more
- Pcbd1 (pterin 4 alpha carbinolamine dehydratase/dimerization cofactor of hepatocyte nuclear factor 1 alpha (TCF1) 1): (TS13, RNA in situ) PMID:21362171
- Vangl2 (VANGL planar cell polarity 2): (TS15, RNA in situ) PMID:25038043
- Foxq1 (forkhead box Q1): (TS13, RNA in situ) PMID:21362171
- T (brachyury, T-box transcription factor T): (TS13, immunohistochemistry) PMID:8293872
- Foxe1 (forkhead box E1): (TS17, RNA in situ) PMID:9214635
- Afp (alpha fetoprotein): (TS13, RT-PCR) PMID:8682297
- Itga3 (integrin alpha 3): (TS13, RNA in situ) PMID:18973680
- C2cd4b (C2 calcium-dependent domain containing 4B): (TS13, RNA in situ) PMID:21362171
- Htr2a (5-hydroxytryptamine (serotonin) receptor 2A): (TS13, immunohistochemistry) PMID:10978843
- Pomt1 (protein-O-mannosyltransferase 1): (TS14, RNA in situ) PMID:15383666
- Myorg (myogenesis regulating glycosidase (putative)): (TS13, RNA in situ) PMID:21362171
- Nav2 (neuron navigator 2): (TS13, RNA in situ) PMID:15158073
- Cdh1 (cadherin 1): (TS13, knock-in reporter) PMID:15673570; (TS13, RNA in situ) PMID:12761851; 6 more
- Lbh (limb-bud and heart): (TS13, RNA in situ) PMID:21362171

Further genes annotated to more specific terms (80):
Nkx2-3 Onecut2 Tmprss2 Hkdc1 Gsc2 Hesx1 Nkx6-2 Ccnd3 Cdx4 Sox9 Pitx1 Lemd3 Ankrd17 Pls1 Ahnak Ifitm3 Dusp9 Efna1 Tgfb2 Pax1 Pax8 Pou5f1 Nkx2-5 Bmp4 Plet1
Hs6st1 Cyp26a1 Nck2 Gata4 Dkk1 Krt19 Isl1 Tbx1 Zbtb16 Fn1 Pitx2 Ripk4 Foxd4 Cpn1 Pyy Sfrp5 Fut4 Hoxb6 Shisa2 Hoxb1 Ism1 Nkx2-1 Nkx2-6 Rhox4b Cxcr4
Plpp3 Prrx2 Ccnd2 Esrp1 Sox11 Ccnd1 Lcp1 Prdm1 Runx1 Prox1 Cdx1 Hoxa1 Ptprn2 Klf5 Fgfr3 Foxa1 Chst15 Crabp2 Pls3 Gsc Epha2 Otx2 Igf2 Sall1 Ddo
Kit Dppa3 Nepn Neurog3 Rarb
